adult midgut
Drosophila melanogaster, Alliance of Genome Resources curated wild-type expression

The middle region of the adult alimentary canal, the epithelium of which is lined with peritrophic membrane rather than chitinous intima as for the foregut and hindgut. The radius along the midgut is not uniform, with 6 major constrictions delimiting 6 regions (R0-R5). The anterior midgut (R1-R2) functions in absorption, the posterior (R4-R5) plays a role in reabsorption, and the middle acidic region (R3), which contains the copper cells (adult cuprophilic cell), in secretion and absorption.

Identifier: FBbt:00003138
Synonyms: adult ventriculus
Parent terms: is a midgut; part of adult gut
Child terms with annotated genes: adult midgut muscle cell (6); adult peritrophic membrane (1); adult midgut epithelium (70); adult midgut region (33)

Genes expressed here (77):
- 18w (18 wheeler): (embryonic stage 16, transcript expression) PMID:7600965; (embryonic stage 15, transcript expression) PMID:7600965
- Amy-d (Amylase distal): (adult stage, dot blot) PMID:1374789; (adult stage, protein function) PMID:1374789
- Amy-p (Amylase proximal): (adult stage, dot blot) PMID:1374789; (adult stage, protein function) PMID:1374789
- AstA (Allatostatin A): (adult stage, mass spec) PMID:21214272; (adult stage, in situ reporter) PMID:22345563; 1 more
- AstA-R2 (Allatostatin A receptor 2): (adult stage, immunohistochemistry) PMID:18972134
- AstC (Allatostatin C): (adult stage, RNA in situ) PMID:11897399; (adult stage, mass spec) PMID:21214272
- Burs (Bursicon): (adult stage, RT-PCR) PMID:24814146; (adult stage, RT-PCR) PMID:30344016
- CalpA (Calpain-A): (adult stage, immunohistochemistry) PMID:7823949; (adult stage, RNA in situ) PMID:7823949
- CCHa1 (CCHamide-1): (adult stage, mass spec) PMID:21214272
- CCHa2 (CCHamide-2): (adult stage, mass spec) PMID:21214272
- CG12773 (uncharacterized protein): (adult stage, RT-PCR) PMID:12864912
- CG6484 (uncharacterized protein): (adult stage, RT-PCR) PMID:19018044
- CrebA (Cyclic-AMP response element binding protein A): (adult stage, transcript expression) PMID:1508208
- Cyt-b5 (Cytochrome b5): (adult stage, in situ reporter) PMID:8725239
- Dad (Daughters against dpp): (adult stage, in situ reporter) PMID:23733344
- Dh31 (Diuretic hormone 31): (adult stage, immunohistochemistry) PMID:18972134
- Dh31-R (Diuretic hormone 31 Receptor): (adult stage, immunohistochemistry) PMID:18972134
- dlg1 (discs large 1): (adult stage, in situ reporter) PMID:21176204
- dsx (doublesex): (adult stage, in situ reporter) PMID:24991959; (adult stage, in situ reporter) PMID:20305646
- EcR (Ecdysone receptor): (adult stage, immunohistochemistry) PMID:21507325
- esg (escargot): (adult stage, in situ reporter) PMID:8725239
- Fuca (alpha-L-fucosidase): (adult stage, RT-PCR) PMID:18556148
- Gr43a (Gustatory receptor 43a): (adult stage, in situ reporter) PMID:23178127
- Gyc76C (Guanylyl cyclase at 76C): (adult stage, northern) PMID:7759483
- Hmu (Hemomucin): (adult stage, immunohistochemistry) PMID:8662683; (adult stage, protein function) PMID:8662683; 1 more
- how (held out wings): (adult stage, in situ reporter) PMID:9171057
- IA-2 (IA-2 protein tyrosine phosphatase): (adult stage, RNA in situ) PMID:18634898
- IBIN (Induced by Infection): (adult stage, RT-PCR) PMID:30633769
- insc (inscuteable): (adult stage, in situ reporter) PMID:9171057
- kcc (kazachoc): (adult stage, RT-PCR) PMID:12864912
- lectin-37Da (lectin-37Da): (adult stage, RT-PCR) PMID:16475980
- lectin-37Db (lectin-37Db): (adult stage, RT-PCR) PMID:16475980
- Lgr3 (Leucine-rich repeat-containing G protein-coupled receptor 3): (adult stage, RT-PCR) PMID:25064813
- Lgr4 (Leucine-rich repeat-containing G protein-coupled receptor 4): (adult stage, RT-PCR) PMID:25064813
- Lk (Leucokinin): (adult stage, in situ reporter) PMID:19941006; (adult stage, immunohistochemistry) PMID:19941006
- Lpin (Lipin): (adult stage, immunohistochemistry) PMID:21300783
- LysB (Lysozyme B): (adult stage, nuclease protection assay) PMID:8159165
- LysC (Lysozyme C): (adult stage, nuclease protection assay) PMID:8159165
- LysD (Lysozyme D): (adult stage, nuclease protection assay) PMID:8159165; (adult stage, northern) PMID:1588905
- LysE (Lysozyme E): (adult stage, nuclease protection assay) PMID:8159165
- mesh (mesh): (adult stage, immunohistochemistry) PMID:22854041
- mex1 (midgut expression 1): (adult stage, in situ reporter) PMID:25417159; (adult stage, in situ reporter) PMID:27058248
- Mip (Myoinhibiting peptide precursor): (adult stage, mass spec) PMID:21214272; (adult stage, in situ reporter) PMID:26948873
- MsrA (Methionine sulfoxide reductase A): (adult stage, transcript expression) PMID:1295740
- mts (microtubule star): (adult stage, RNA in situ) PMID:1320961
- Myo31DF (Myosin 31DF): (adult stage, in situ reporter) PMID:19218090
- Ncc69 (sodium chloride cotransporter 69): (adult stage, RT-PCR) PMID:12864912
- Nha1 (Na[+]/H[+] hydrogen antiporter 1): (adult stage, RNA in situ) PMID:18628302
- ninaD (neither inactivation nor afterpotential D): (adult stage, in situ reporter) PMID:17452532
- NPF (neuropeptide F): (adult stage, immunohistochemistry) PMID:24850274
- NPFR (Neuropeptide F receptor): (adult stage, immunohistochemistry) PMID:18972134
- nub (nubbin): (adult stage, immunohistochemistry) PMID:24010524
- Orcokinin (orcokinin): (adult stage, in situ reporter) PMID:24850274; (adult stage, immunohistochemistry) PMID:24850274
- p38b (p38b MAP kinase): (adult stage, in situ reporter) PMID:20157545
- Pdf (Pigment-dispersing factor): (adult stage, mass spec) PMID:21214272
- per (period): (adult stage, in situ reporter) PMID:11106063; (adult stage, in situ reporter) PMID:10842219
- PGRP-LA (Peptidoglycan recognition protein LA): (adult stage, RT-PCR) PMID:23922788
- ph-p (polyhomeotic proximal): (adult stage, immunohistochemistry) PMID:15345053
- Pp2A-29B (Protein phosphatase 2A at 29B): (adult stage, RNA in situ) PMID:1320961
- rk (rickets): (adult stage, in situ reporter) PMID:22209908
- sesB (stress-sensitive B): (adult stage, RT-PCR) PMID:20009008
- sNPF (short neuropeptide F precursor): (adult stage, mass spec) PMID:21214272; (adult stage, in situ reporter) PMID:18972134
- sNPF-R (short neuropeptide F receptor): (adult stage, immunohistochemistry) PMID:18972134
- Ssk (Snakeskin): (adult stage, immunohistochemistry) PMID:22328496
- Tab2 (TAK1-associated binding protein 2): (adult stage, in situ reporter) PMID:15345053
- Thor (thor): (adult stage, in situ reporter) PMID:8725239
- tim (timeless): (adult stage, in situ reporter) PMID:10842219
- Tk (Tachykinin): (adult stage, RNA in situ) PMID:10801863; (adult stage, immunohistochemistry) PMID:18972134; 2 more
- TkR86C (Tachykinin-like receptor at 86C): (adult stage, western) PMID:19022310
- TkR99D (Tachykinin-like receptor at 99D): (adult stage, western) PMID:16193493
- TrpA1 (Transient receptor potential cation channel A1): (adult stage, immunohistochemistry) PMID:26726767; (adult stage, in situ reporter) PMID:26726767
- Vha100-1 (Vacuolar H[+] ATPase 100kD subunit 1): (adult stage, RNA in situ) PMID:15855386
- Vha16-1 (Vacuolar H[+] ATPase 16kD subunit 1): (adult stage, immunohistochemistry) PMID:11206329
- VhaAC45 (Vacuolar H[+] ATPase AC45 accessory subunit): (adult stage, RNA in situ) PMID:15855386
- vvl (ventral veins lacking): (adult stage, immunohistochemistry) PMID:20457811; (adult stage, protein expression) PMID:20457811
- yin (yin): (adult stage, western) PMID:9730971; (adult stage, northern) PMID:9730971
- Zasp52 (Z band alternatively spliced PDZ-motif protein 52): (adult stage, immunohistochemistry) PMID:21867777

Further genes annotated to more specific terms (69):
- betaTry (betaTrypsin)
- pros (prospero)
- ptc (patched)
- GATAe (GATAe)
- apolpp (apolipophorin)
- Lkr (Leucokinin receptor)
- Zasp66 (Z band alternatively spliced PDZ-motif protein 66)
- Egfr (Epidermal growth factor receptor)
- E(spl)mbeta-HLH (Enhancer of split mbeta, helix-loop-helix)
- Ppn (Papilin)
- Ret (Ret oncogene)
- Su(H) (Suppressor of Hairless)
- Vha100-2 (Vacuolar H[+] ATPase 100kD subunit 2)
- bun (bunched)
- klu (klumpfuss)
- upd3 (unpaired 3)
- Apoltp (Apolipoprotein lipid transfer particle)
- dve (defective proventriculus)
- lin-28 (lin-28)
- mew (multiple edematous wings)
- lncRNA:CR46040 (long non-coding RNA:CR46040)
- Phb2 (Prohibitin 2)
- mys (myospheroid)
- mira (miranda)
- Nhe2 (Na[+]/H[+] hydrogen exchanger 2)
- Delta (delta)
- DptA (Diptericin A)
- Pvf2 (PDGF- and VEGF-related factor 2)
- ct (cut)
- H (Hairless)
- ebd1 (earthbound 1)
- SecCl (Secretory chloride channel)
- Dh44-R2 (Diuretic hormone 44 receptor 2)
- Krn (Keren)
- lambdaTry (lambdaTry)
- mir-ban (bantam)
- InR (Insulin-like receptor)
- mir-8 (mir-8 stem loop)
- Fmr1 (Fragile X messenger ribonucleoprotein 1)
- PGRP-LB (Peptidoglycan recognition protein LB)
- EMC3 (ER membrane protein complex subunit 3)
- wg (wingless)
- BHD (Birt-Hogg-Dube)
- CecA1 (Cecropin A1)
- upd1 (unpaired 1)
- Phb1 (Prohibitin 1)
- Hey (Hairy/E(spl)-related with YRPW motif)
- Mco1 (Multicopper oxidase 1)
- Bsg (Basigin)
- Ilp3 (Insulin-like peptide 3)
- Pvr (PDGF- and VEGF-receptor related)
- da (daughterless)
- Dref (DNA replication-related element factor)
- Sxl (Sex lethal)
- lab (labial)
- Sox21a (Sox21a)
- spi (spitz)
- dind (diamond)
- rl (rolled)
- Tsp2A (Tetraspanin 2A)
- ttk (tramtrack)
- zfh2 (Zn finger homeodomain 2)
- msl-2 (male-specific lethal 2)
- Stat92E (Signal-transducer and activator of transcription protein at 92E)
- EMC1 (ER membrane protein complex subunit 1)
- pHCl-2 (pH-sensitive chloride channel 2)
- Mvl (Malvolio)
- SLC5A11 (Sodium/solute co-transporter-like 5A11)
- bbg (big bang)
